Term: peritoneal cavity
Species: Homo sapiens
Database: TISSUES (Jensen lab), knowledge channel; confidence from 1 to 5
Description: The potential space of capillary thinness between the parietal and the visceral peritoneum, which is normally empty except for a thin serous fluid that keeps the surfaces moist.
Identifier: BTO:0001782
Parent terms: part of abdomen
Child terms with annotated genes: abdominal adipose tissue (1)
Aspect: BrendaTissueOBO

Genes annotated directly (1):
- ID4 (inhibitor of DNA binding 4): confidence 4, UniProtKB-RC
